# Apical ectodermal ridge cells, Limb

Organism: Gallus gallus
Source: singleCellBase
Tissue: Limb

Markers, PMID 31117954 (1):
- FGF8 (fibroblast growth factor 8)

Markers, PMID 31117954 (1):
FGF8

Papers: A single-cell transcriptomic atlas of the developing chicken limb
